Organism: Homo sapiens
Source: Enrichr library Jensen TISSUES (part 2 of 4)
Set type: genes or proteins expressed in a tissue or cell type
Resource: http://tissues.jensenlab.org/

Genes, continued:
ELMO1, ANKRD40, LRP12, CKAP4, MAD2L1, PI4KA, LMAN2L, CFAP410, ATOX1, U2AF1, HOXC5, DLAT, HMGXB4, NXPE2, SYPL1, UTRN, SRFBP1, CDK15, APH1B, EPS8L2, CANT1, SNX29P2, TMBIM4, RPL37A, SRGN,
TAGLN2, UPF1, JKAMP, NTRK2, HADHB, ZNG1B, APOL2, C6orf120, MESP1, F2R, NDUFAF5, INPP5D, LSG1, HBEGF, GAMT, DOK3, ARID2, METTL9, SIX1, FAM3A, FAT2, GOSR1, FAM221A, TRAPPC5, TP53BP2,
TMX4, ZNF777, ITGA11, MATR3, SNX15, AEBP1, CA5B, UCK2, TMEM252, ELP5, DOCK6, TNN, TUBB4B, B3GNT5, RBM4B, MAPK8, BET1, DNAJB9, LIG1, UFD1, CACNA1H, POSTN, PLXNA4, ATG16L1, ZNF880,
SCARF2, DHRS4, AP1S2, ZNF138, ZFYVE21, TMEM106B, FBLN1, TFB1M, LRRC8A, ABHD6, SMS, TRMO, YLPM1, CCNE2, SOS1, COA4, ABL2, CKAP5, TRIM28, NPC1, CSRNP1, RRP1B, EWSR1, PARP4, FCHO1,
INAVA, FAM162A, ARL2BP, ZNF391, ENTR1, TIMM29, CNOT9, NCOA3, PLEKHG6, RETREG3, MAD2L2, SMG1, TMEM37, MGST2, ZYX, TBC1D14, STX11, FITM1, ADNP, FXYD1, C1QTNF9, EARS2, TCL1A, P2RX4, RPS23,
CLEC10A, UBL5, CTNND1, RAB32, VPS52, PLIN3, PGBD4, NPDC1, MIA2, RAB28, GLIPR2, TOMM22, ARFGEF1, ZNF136, MRGBP, LYST, ZCWPW1, NFATC1, MRC2, COL4A2, MFSD6, SLC51A, CFAP300, CD59, GPATCH8,
GATAD1, FAM50A, C9orf40, SMARCAD1, ZFYVE27, ESYT1, MPZL3, SLFN5, CRISPLD2, SMARCD1, CD5, STK17B, CD38, TICAM1, BCL2L2, FKBP3, JMJD7, WDR87, ZNF678, ACAP1, SYT11, SLC35F6, CDX2, NCAPG, CAPN1,
OSGIN2, TXLNB, SH3PXD2B, BAIAP3, ZCCHC17, RWDD2B, DOHH, TAMALIN, CNIH1, TIPE3, EDNRB, U2AF2, ADAM23, UBE2B, TNFSF12, HLA-DOB, CRYZ, NFKB2, CYFIP2, GPC3, MSANTD4, UIMC1, EMD, TNFSF8, TGS1,
FARP1, HIGD1A, RASSF2, PTGFRN, MTERF2, GGA1, EIF3G, KLC2, ACVR1C, MACF1, MICAL3, SETD2, DMD, CD84, TRAPPC11, S100A16, SBDS, VCPIP1, FASTKD5, MANF, MGA, SLC4A7, HTT, PPP1R3A, KBTBD11,
SAMTOR, FAM174C, NR5A2, AP4E1, ANTXR1, EMC3, ACAP3, RTF2, HDAC3, MUTYH, HOOK2, ARL3, BLTP3A, PRKCZ, ABHD18, HOXB4, ORC5, HIPK2, WASHC3, RRAS, SGCD, ANO6, KNOP1, MKNK2, FAM89A,
FBXO28, FKBP9, BRMS1, CEP63, EIF2S3, GRPR, ARL13B, CBFB, GSPT2, SLC25A43, PKN1, NGFR, HIVEP1, SNX11, COPZ1, EBF4, NFRKB, FAM76A, HMOX1, DCK, STEAP3, IER2, MAMLD1, SF3B2, MRPL45,
SMURF1, RNASE6, NATD1, FPR2, PLD1, CYSLTR1, GPATCH2, ZNF32, TUSC1, CES3, GPALPP1, AP1M1, RIC8B, TCIM, HHEX, KLHL26, FAM120B, C11orf58, ELAC1, DIP2C-AS1, MAB21L1, ARHGAP6, SLC12A2, HIRIP3, CUL3,
PCGF1, TIE1, Q9H388, NCOA7, VPS41, NFAT5, KLF11, EZH1, HSD17B14, TMEM184C, GAS2L1, APOB, ZNF610, TFF3, ADCYAP1R1, LCLAT1, NCOA5, CDH2, COX4I2, OSBPL8, IGSF10, BCL2L11, SLC67A2, RAB6B, ADAM19,
ENO3, AQP3, RHOB, CSPP1, SYNE1, KIDINS220, DNAJC25, GATA4, YIPF6, STXBP3, ZBTB38, P2RX6, FAM218A, FAM111B, GCLC, WSB2, CYP1B1, DENND1B, KLHL20, TRIM74, RAI2, LINC01465, TSNAX, PROM1, HSP90AA1,
TOR1AIP1, ZNF609, CENPN, DYNLL2, ASB3, SH3BP2, ST7L, STAB1, FIBIN, AARS1, SAP30BP, OR5AU1, ZMYM1, ZNF20, ANAPC13, MSH2, TKT, SHANK3, HPRT1, XPA, ABCA5, TNNT1, ARHGAP30, COL14A1, ATL3,
CYB5B, IZUMO1, RARB, TIGD7, HID1, FBXO42, PIDD1, RPL23A, PPP4R1, SLC39A13, PNMT, CDKL3, POLE2, LRRC32, FAHD2A, CYP27A1, TIPE2, AP3M1, SCRN1, MARCHF6, MORN2, REV3L, NUDT3, ACLY, SNIP1,
GPR155, GNL1, SBF2, CNTNAP3, CEL, HLA-DRB5, BCKDK, G3BP1, ZBTB37, CARF, ZNF236, GIMAP8, FLT1, ZNF518B, FAM21D, LILRB1, HEATR4, BCL7B, ATP6V0B, ZNF846, CEBPB, PRELID2, TMEM39A, GPSM2, GPR176,
ODF2, GTF2A2, DEDD2, MYBPC1, CENPI, NUP188, TMEM200A, LGALS8, RAB23, ZNF205, ADAMTS18, HEMGN, SLC4A2, CLEC14A, DIS3, TAF7, PEMT, GALK1, GFOD1, CD14, STEAP2, RFX1, FBXO21, BCL7C, ZBTB39,
ZMIZ1, GPD1L, SPA17, NEUROD1, SYTL2, SMOC1, CPB1, ABHD3, Q9HAZ8, SMU1, CMC1, ZNF503, NECAB3, TSPAN4, ADGRB2, CHI3L2, ZNF512, NEXN, WARS1, FAR2, ZNF284, MRPL20, CAPN7, PARG, C8orf58,
SVEP1, THAP8, PUF60, ABCA9, NCEH1, SLC9A6, FOXM1, AGPAT3, CCDC66, RPS19BP1, CXCL11, GPRC5A, PHTF1, EEF1A1, PFDN4, AXIN2, DNASE1L2, CCDC191, H2BC9, MRPL24, EVL, TERF2, MSN, NUP133, RTCA,
ZFP28, COX6C, CDNF, CD37, ODR4, FASN, HNRNPA2B1, CHPT1, TRIOBP, CEP170B, TIMMDC1, DDX56, SLC25A23, CBX3, ZNF211, PPIC, ZNF574, RNF185, MROH8, PROK2, H2BC11, JAG2, SOX7, GAA, SV2A,
RAB1B, IRX3, MRPS23, SSNA1, PHKA1, PHF19, PAIP2, SLC25A38, AGK, OCEL1, FAF2, PTP4A2, HNRNPF, CNIH4, POLR3F, BCL11B, MCPH1, HNF4A, PIGC, TNIK, SLC33A2, CCDC43, POLD2, ANKRD13B, TPK1,
UBE2M, KATNAL2, DNMBP, ZNF559, RPL10A, VPS37A, ABHD12, TOM1L2, NTN3, GNS, TRAF7, TXNL1, PEX10, SPANXC, NR2F6, OSGIN1, MVB12A, SETD1B, BPHL, URB2, ZNF568, MRPS22, OSBPL11, GID4, OTUD6B,
GPD2, ZNF808, S100A12, SIPA1L2, ALG1, PRH1, CCR1, RPUSD4, ZNF676, SLC16A11, AK2, FKBP7, LCE1F, PKIG, MEGF8, NISCH, ASCC2, SERPINF1, TRAPPC14, CLU, PPP2R1B, IMP3, PHAF1, DOP1A, PKD1,
EDNRA, CCNE1, MRPL13, PTPN22, PMM2, KIAA1217, NOP2, ZNF792, LDLRAD4, RUMY3, PLD3, KCTD6, CRLS1, ARX, ZFHX4, PIP4K2A, GATB, RORA, MTCL2, SLC23A2, CEP83, BLVRA, SLC39A3, TEAD3, ARHGEF18,
DEMA1, DDR1, POF1B, OXA1L, GPIHBP1, CHL1, MIMS1, FAM149A, STIP1, PDS5B, YBEY, SNX29, IQCJ, NOL4L, RPL28, SPRR3, H4C11, PNPLA8, SLC38A12, SLC41A2, FHL1, ADAMTS4, DCAF15, NSRP1, COQ5,
NCSTN, ELOC, MTNAP1, AOC1, BOLA3, SNX9, TADA2A, COQ7, LANCL2, RSBN1L, ARFGAP3, ELMOD3, EIF2AK3, RPS5, CNIH2, WLS, DRC9, MTERF4, EZH2, ACSL1, YKT6, APOLD1, TSLIG3C, MREG, CDH20,
RANBP6, HEXD, CCAR1, STX12, TRABD2A, CDCA8, CHMP2B, THSD7A, SRSF1, RBM45, TANC1, SHFL, FCGBP, IDNK, PLCD4, EHMT1, HSD17B4, CXCL12, TMEM97, ITPR1, KCNMB3, NELFCD, CD33, FANCG, RUNX1T1,
VPS4A, KLHL31, ARFGAP1, PDE1A, RELB, RPS27, EIF3A, ZFAND3, CCNY, DBNL, DNAAF4, LOC100653515, ACOT13, DNASE1L1, MLEC, SLC35F5, ADARB1, PSMD4, HLA-C, TLR1, APOOL, IRAK1, TMEM161A, ZNF773, LHX6,
INTS3, SFTPA1, ACYP1, COG2, ABI3BP, MT1F, KRABD4, TSPAN18, VNN1, GMPS, LMOD1, TRIP4, IFT54, ZDHHC16, DENND4C, ADAMTS7, TNKS, AKAP19, ARRB2, SLAMF7, GRAP2, LIPH, NUP35, ERAL1, TMEM192,
CALM2, CEP57L1, EI24, ANGPTL7, MIDN, CD99L2, PHIP, PHLDA3, ARL4D, SNX19, SRPRA, PPP2CA, AFDN, TPP1, TBR1, GOSR2, GEMIN5, DHDDS, DHX29, CLDN5, TNFAIP8, WNT6, CCDC77, AVP, ZNF320,
SLAMF6, CBX1, SUPT20H, GMFG, ZNF385D, SOX17, HSD17B1, PPP1CB, GJC1, EFEMP1, CMTM4, MBLAC2, IRX6, POMK, CCDC174, SOD3, RNF121, RHBDD1, CTDSPL, STXBP2, GFUS, PYGB, PAPLN, C21orf91, COL3A1,
WASHC2A, RELA, ITGA6, ICE1, FHIP2B, RELCH, ZNF317, PKP2, NPRL2, PMF1, IFIH1, SP3, ITGA4, SLIT2, CCDC28A, RABGGTB, ATP5F1D, TAF10, POP4, NIP7, SETD3, KRAS, SIGLEC10, PSMD12, EMC2,
TNNI1, TRAF3, MITF, MAP4K5, ERCC2, SGSM3, KLF15, ADPRH, FPGS, CD69, ETFB, SPMAP1, GART, MRPL41, NEB, OAS3, CINP, DNMT1, MMP24, HNRNPM, DCAF16, DEFB132, SNRK, LRFN5, ABCC1,
COX11, AKR1C2, GFER, CCDC18, AKAP1, ZNF611, SLC36A1, MCM4, RPS6KA4, TRAP1, NCKAP5L, CSNK1E, MLH1, TNFAIP3, SEMA3A, LYVE1, UBAC2, QPCTL, KLHL15, IKBKG, CEP20, CASP8, GSTCD, ZSCAN16, FHIP1B,
CEP290, COX7B, AKTIP, ZNF461, BATF, COL5A3, MNAT1, EIF4A2, DERL2, PLEKHJ1, MMP16, RAB40C, RASL11A, CDC42BPB, CASC3, RMDN3, MEST, BCL3, SLCO2A1, SLC16A6, DLG5, RABEP1, HTRA2, CFDP1, SLC6A6,
TMEM176B, NFASC, NDRG2, UBA1, RPN2, SDC2, ICA1, ATP6V1D, KRTCAP2, TDRD3, CYB5R1, SOCS4, EMILIN2, BIRC6, ADAM10, APPL2, PRDX5, EPB41L2, LYZ, RAC1, NLN, AAMP, DMRTA2, CLSTN2, DCLK2,
PTPN4, MED13L, FAM110A, SNX12, ABCA8, AKAP11, CCDC88A, HSPG2, LAPTM5, HDAC8, ARL14EP, ARAF, PDLIM1, TMEM86A, SPDYE3, KLHL18, GPR84, STARD10, CBFA2T3, CCNH, ATP5MC1, SECTM1, STX4, ATP9A, TAF6L,
SMARCA5, RFTN2, HOXC6, CD200R1, ACE2, CTR9, MPC1, KLHDC3, TIPARP, CLASRP, WWP2, XRCC1, ANKRD37, GNAL, ITPRIPL2, RSAD1, BTBD6, ULK2, PPRC1, TRIM63, ATP6V0D1, NCF2, C9orf85, GPX7, NKAPD1,
DSTYK, STX10, PHF13, MR1, GSR, DONSON, SLC66A3, ANKRD44, NQO1, OTUD1, HLF, SMCR8, ARHGEF26, TEF, SLC25A30, WHR1, BOLA1, FEM1B, PTPRCAP, RPP21, TIMM10B, AASS, MED29, CFH, ARF4,
RPL39, ZDHHC11, WDR5, ZNF782, MORC2, ISG20, ASNSD1, USP28, USP34, JAK1, MAMDC4, AAK1, COA7, TMEM230, SNRPD1, P2RY13, CTSC, SMC5, PIK3R1, UTP18, WDFY2, MCOLN3, CATSPERE, MYG1, CCR10,
CCND3, CAPN5, ITFG1, PTPRS, NAV1, SMARCC1, PLIN5, ATP5MK, STK11IP, DKK2, ANGEL2, CMYA5, RSAD2, RRAGB, CDK2AP2, PDLIM5, HACD2, ATP5F1C, ESF1, ARHGEF15, TOPBP1, UBA5, SGO2, GYS1, TBXT,
CALM1, FGFRL1, SETD6, ATP1A2, RWDD3, MTRR, YJU2, ADIPOR1, RWDD2A, NOP53, SMAD2, CSNK1G2, DYNC1I2, FAM185A, BST2, HYKK, GBX2, ZBTB9, ATXN7L1, MRS2, TFEC, NPPC, GLRX2, FTL, ARAP1,
EIF1, RPH3AL, DLK2, PEAK1, TUBA1B, TUBA4A, PTGER2, EHMT2, ZNF26, DNAL4, RIMS3, ANLN, DUSP15, PDCD2L, PLD2, BCS1L, SLC35B1, ZNF207, ACTA1, ADCK1, HSD3B7, HPCAL1, MFRP, PPP1CA, RBP4,
BKGD, MANBAL, ZNF703, NCAPH, TSPAN6, RASSF3, USP6, TERF1, LIN7C, ZNF77, CCDC12, RNF126, OR2A7, C2orf42, NKX3-1, UXS1, TMEM25, DNPEP, PJA1, MIPOL1, RPP25L, EPS8L3, UBE2NL, GSTM3, LAMTOR5,
ZNF397, CCDC30, CORO1B, NUDT9, UBE2F, GGT5, GCC2, PUM1, MTG2, PAG1, ZSCAN20, APOL4, HAUS4, ZFC3H1, CYTH1, MUC2, DAPK2, CCDC149, GRB10, TRIM38, PIGW, FAM117A, ABCB10, TMX2, BICD1,
ENPEP, ZNF558, TCAIM, SIGLEC1, TBC1D31, TSEN54, GMEB2, HYCC2, FOCAD, ZNF750, TMCO6, API5, WDFY1, LTBR, TDP1, TMEM8B, SORL1, GDAP2, PPP1R3B, BBOF1, UCKL1, ZSWIM8, FHOD1, CRNKL1, ULK1,
XRN1, DNAJC14, PSMB4, UCP2, SH3BGR, C8orf76, B2M, CLTB, ZNF485, PRC1, FARSA, RC3H2, MTSS2, TOP1MT, C5AR2, TGFBR1, TAOK2, KPNA4, SHH, SF1, NEIL2, CD63, KBTBD7, OARD1, ACTN4,
DPP7, CADPS2, SPINK4, CDON, CIDEB, TCHP, DPM1, CFAP418, CD83, SETDB2, CCDC91, TTC4, DPY30, PABIR2, NAT10, MRPS10, SRBD1, NAP1L5, STRIP1, CERCAM, TMEM107, UNC50, ASRGL1, RIN3, PPFIA1,
SUZ12, TTPAL, SSPN, UNC5B, MZT1, TICAM2, ERGIC1, LBP, ZBTB17, EPN1, ARHGAP33, CD68, CCNL1, SHC1, TMC6, CCS, PHTF2, PALB2, STK17A, IAH1, DNASE2, HENMT1, SNX33, RNF208, PHB2,
HMGB3, RAP2B, PLBD1, CD48, BMPER, NXF1, DAP3, LYSMD4, PTPN14, RECQL, HTR5A, RPUSD2, ELMO2, ZNF784, ANAPC10, HSD17B13, MELK, FAAH, KANSL1L, RPL29, PKD1P1, CD300LF, PITPNA, DGKH, ZNF692,
LRRC2, CSNK1G1, VPS72, NBL1, GSKIP, ILK, SLC8A1, ANKRD26, SYNPO, CPS1, CLK1, AATF, TMEM9B, EP400, DDX1, PEX13, VNN2, LSM1, XRCC4, MED12, KCNMB1, CAPG, PCK2, ZNF429, SNRPD3,
DCPS, ANKRD17, PLRG1, UBE2Q2, DDX18, SPIN3, COBLL1, IRX5, FBXO5, NDUFA6, CSPG4, PPIE, HAUS6, FYN, DOCK7, STMN2, SPTLC2, ALDH3B2, ASF1A, ZNF619, SYTL3, ADCY7, VPS13C, TNFSF10, EIF2AK4,
UBAP2L, TMT1B, PTPN18, METTL25, NR3C2, CYB5D1, SUDS3, NANP, POLH, RHOT2, VSIG4, PTMS, TIMP3, GPLD1, SEMA7A, GDI1, PLEKHF2, DDX10, TAF1L, CTBS, TRIM8, PMVK, OPCML, TREH, GRHPR,
TTC39C, HMG20B, RUNX1, TIMM17B, GALE, RAB11FIP5, ERI1, C7, PRF1, PLTP, EXOC6B, IPMK, PDXDC1, FKBP1A, B3GALNT1, DHX37, MYL2, ERCC6L2, OSTC, C20orf96, NUTM2A, BORCS6, SEC16A, CDK13, INPP5A,
NBAS, SLC2A4RG, KDM5C, SERPINB1, COG4, MSL3, CFC1, KLHL5, COL8A1, MKLN1, CHCHD5, MME, DEGS1, TMEM144, ZNF791, CAPZA1, F13A1, MUC6, LHCGR, GET4, ERCC8, ZC3H15, DDX43, METTL23, MOB3C,
CHD5, MAN1C1, CIAO3, RDH10, EMP2, NPLOC4, ATG4A, SLC37A1, RHOJ, EGR2, RIOK1, PDE7A, PPP3CC, TRMT10B, RAD23B, KLB, MRI1, SETD7, NHSL1, CHST14, RSRP1, TNFRSF10D, SRXN1, CFAP251, WDR27,
NELFB, HEATR5A, SMG6, ACOT2, DMTN, HACD3, CHST5, OTUD3, TTF2, MRPL35, JARID2, PDXK, PDE4DIP, MBOAT7, PDIK1L, WHRN, FAHD2B, SOAT1, PPIG, VTA1, SLC15A4, FN3KRP, ZNF763, MINPP1, CCNL2,
FAM111A, RNPC3, LRRCC1, ABI1, ZBTB25, SLC4A1AP, ZNF182, TBC1D10B, MOB3B, MRO, RASSF8, MRPS30, CYP4X1, YOD1, FUT8, MXI1, USP20, VEGFA, MS4A12, HEY2, TARS3, BRI3, RPS2, CSNK1G3, S100A13,
C7orf25, GIT1, ZNF620, ELF2, TXN, ATG4B, MICALL1, MRPL38, ETFDH, SCFD1, SANBR, MAPRE2, USP36, MRPL50, RGN, PPP2R5B, ARV1, SRPK1, BUB1, DMRT2, DNAJC13, CERS5, ZNF532, SLA, LOXL3,
POMP, ERMP1, CCM2, RPL3L, VPS13D, YWHAB, FRAT1, LRP4, CRADD, THYN1, HSPA14, WDR37, MSH3, FKBP8, CARD8, PLSCR1, THUMPD2, SMCO4, ZNF697, COX16, PCBP1, ATOH1, TRIM14, IFITM3, TMA7,
MTX2, BNIP3, ESD, PEX26, EAF1, B3GALT4, SF3B6, HNRNPC, TM7SF3, PPP1R14B, GTF2I, PILRA, MSMO1, ZNF776, MRPL19, LYPLAL1, PDZRN4, MCAT, RPS9, RBM28, EPCAM, TMEM214, EIF3E, ERRFI1, THAP7,
CEP19, STIMATE-MUSTN1, GJB1, ECI1, TECPR1, NYAP1, BAD, NXPE4, MVB12B, NSMCE2, HK2, H2AZ1, RRP15, NAGLU, ESR1, TRMT44, RNF152, CRYGS, F8, RBIS, CCSER2, SLC10A3, EFCAB13, HIC2, A1BG,
RHOA, ATAD2B, CISD2, AFF4, CCND1, LCMT2, MCEE, CEP350, RAB9A, DENND1C, NAPA, TCHH, UBE2W, PRSS12, ZNF81, NSF, GPAT4, THBS3, PPWD1, CNPY2, CDH1, LOC100286914, VSIG10, MTMR10, CARHSP1,
SCIN, UBR7, SRI, SIGLEC7, AP1G2, ZNF441, MRPS6, LILRA1, FMNL2, CCDC134, MAP3K7CL, RRAGA, KLHDC8B, LSM7, KANK3, SEPSECS, FAM53C, FGGY, CUTA, THRSP, PNKP, NFU1, ZDHHC21, FAM234B, MRPS15,
TGFB1, RCAN2, F7, VAMP1, SLC35A3, UVSSA, MCM5, LGALS4, GSTM2, TEAD4, WDR83OS, CHFR, PRKCD, DEPTOR, SH2D2A, HEBP2, HRAS, ZFP62, SPMIP6, LPGAT1, ATP6V1A, RGS1, SEPTIN4, INTS8, ATP5PB,
TCEA2, CCL22, DFFB, LIN7B, ZNF280D, MAP2K5, SNX7, ATG14, PLXNC1, ACTL6A, SON, CAVIN1, SLC2A5, TSR3, GFPT2, WDR59, COMMD8, PDP2, FRMD8, KPNA5, STON2, MPHOSPH9, USHBP1, STX16, DTX3,
ARPC5, DLGAP5, MIA3, INSIG1, SMARCA4, CLCN6, ARHGAP4, ST7, CCL21, SMYD5, TTC3, DCTN6, TCF15, LRSAM1, TMEM169, GID8, MT1A, GTPBP1, VWA8, TMEM218, LTBP2, SDC1, SCYL1, MYOT, AKIRIN1,
RAI1, TMEM147, RARG, GTF3C1, MCFD2, LMBRD2, CD2AP, AGTRAP, WDR45, SOCS2, H1-1, FUCA2, THUMPD1, OLIG2, CAGE1, CLHC1, ACP1, ZBTB4, PXYLP1, PCDHB3, SFXN2, WBP1L, WDFY4, ZNF195, NOD1,
BLOC1S5, RAB6C, NREP, PIGZ, SGK2, AP3B1, ZSWIM6, MRPS27, ZC3HC1, NF2, ZNFX1, SCARB1, SH3BGRL3, DIAPH1, ICAM3, TRAPPC12, NAA30, NAA25, P2RX7, RERGL, IGF2BP2, PPM1B, CARINH, AKAP8, BLTP1,
CD209, NECAP2, NDUFS8, TNFRSF1A, MAB21L2, ENGASE, KCTD18, PLAA, TCAF1, AKAP8L, DOCK8, HTR2B, ZNF569, NPFF, LSM3, ZNF688, ADCY9, MTCH2, ANKDD1A, ADAM9, MTPAP, METTL6, MAP4K1, NBR1, ABCB7,
STK25, BCL2A1, DMRTA1, ATP11C, ARHGAP21, APP, BRD9, VAMP4, KRTCAP3, SLC35E2B, INTS6L, PLBD2, E2F3, LRRC37B, NKIRAS1, TMEM121B, LCP1, RCAN3, CCZ1B, MMAA, ZNF544, OPHN1, ZBTB3, ZNF565, QTRT1,
MRPS31, RENBP, RMND5B, SNAPC1, KCNJ5, USP49, SH3RF2, TMEM50B, CASP2, SPPL3, GRB2, GRN, NAAA, TVP23C, XIAP, NBEAL2, RTN4, MFAP2, PMEPA1, CFLAR, NIBAN1, PARVA, TRIM56, LAMTOR4, ZNF69,
DMWD, NEBL, PLGRKT, TUFM, RGL1, NFKBIZ, HOXC9, CDK11A, H4C8, RASSF9, H2AC6, RMP64, CLEC2B, TLE4, DDX59, RRM2, CWC22, EFEMP2, FASTKD1, APTX, ADRA2A, TRMT5, LY86, JCHAIN, UQCC1,
PFAS, KIAA1191, GIPC3, PSMD10, SCYL2, HAMP, STK35, SLC11A1, PCED1A, MIR9-1HG, INS-IGF2, SPEF2, HAND1, POU2AF1, SFTPA2, ZFYVE19, YIF1B, RRS1, BLCAP, PARP9, GOLM1, UBXN6, PAFAH2, OLFML1, ARL8A,
AMMECR1L, APOF, PRDM5, RCHY1, CIC, ARID4A, ZNF189, ACCS, TUT1, MAP3K4, SPATA7, CKS2, PRKAG2, ZNF672, ITPRIP, MDN1, SKIC2, RETREG1, MED22, NAA50, AP4B1, FAXDC2, GAPVD1, PPP4R3A, REST,
EIF2B3, BCAT1, SF3B4, LRRC17, RAB12, NMUR1, LSM6, FAM219A, DNPH1, GARRE1, PLA2G4C, HERPUD2, SNX32, SLC23A1, SIRPA, FAM110D, UBE2H, TMED3, ARPP19, SENP5, SLC48A1, CHIC2, SGCE, MARCKS, CD72,
MYBL2, SPTLC1, BAG4, LAMA5, SIAH2, CAB39L, C6, MTHFD1, GCA, AL583828, WWP1, UNC119, RIT1, USF1, NPTN, ZNF292, EPB41L3, BAK1, DGKE, CA3, LLGL2, SUMO3, DAZAP1, SPRING1, VEZF1,
C8orf48, BBS5, RASSF4, FANCL, FOXO1, KLRG1, NDFIP2, CPED1, CHUK, MAPKAPK3, CRYAB, EEF2KMT, NDEL1, ADIPOR2, KNTC1, HPS4, BUB3, GTF3C5, HERC3, MARF1, ALG2, RIGI, P2RY12, ID1, COX17,
ZFP69B, STBD1, CENPBD1P, HELZ, MSH5, SPAG16, SAA2, ALDH1A1, BCL11A, LYRM1, GCNT3, PHF10, ERGIC2, TMCO1, OTOS, USP9Y, TTI1, MRPL40, IMPDH2, TXLNG, WDPCP, RAF1, MLX, SLC22A15, GTF3C6,
L1TD1, TMEM47, GALNT6, MED11, ADCY5, CDC14B, POLR1D, KIF4A, TYMS, PPIP5K1, CDC42, MYO10, PLPP1, NR3C1, IFT56, AK3, EXOSC6, PGAP1, DAPP1, CLEC3B, H2BC8, EXOSC8, FAU, TESMIN, LTB,
MYL12A, ELK1, EME2, CCNC, TC2N, PTAR1, RPRD1B, IFRD1, ABHD2, RAB19, PBRM1, UCHL1, PEX5, DKC1, COQ4, DDX60L, FCER1G, EIF4E3, TNMD, CDH23, KLC1, ZNF219, ZNF771, ORC2, ARFIP2,
SKA1, CDR2L, ZNF45, VWA1, DYRK4, ZNF671, FCHO2, BHMT2, HPSE2, HTRA3, TMOD1, PGA4, RUVBL2, TUBGCP6, CHCHD6, SETBP1, ATP5ME, ERGIC3, ANKRD39, ZNF682, ZBTB44, SLC33A1, THSD1, RNF111, SH3D19,
ZNF169, AKR1B10, SYMPK, EFS, SLC60A2, DHX58, PTGDR, NUP43, RABIF, TRMT112, BMPR2, RPUSD3, KCNA3, HECTD1, H4C6, SPOPL, FNBP1L, SPP1, PGS1, PANX2, ZNF235, SGSM2, UPRT, ADGRF5, NT5C,
KLF12, DBN1, DIO3, PSD3, RAB13, CDH5, NEDD1, IL13RA1, OSGEP, SHARPIN, SNX27, GUCY2C, VCP, FRMD4A, ASPSCR1, MZT2B, GFOD2, VASP, JMJD4, CEP164, SAMSN1, SMPDL3A, CPA1, ATAD1, FOXN3,
ACVR2A, URAD, GGT6, SPAG9, GPN2, REPS2, SRSF3, ZNF438, WDR41, TTC1, ZNF273, GTF2H3, ATP5F1A, CYP51A1, RPS6KC1, NCAM1, SEPTIN1, ABHD8, SLC18B1, MFF, MARS1, SYNJ2, TMEM222, PCGF5, RGS22,
FAM193A, DYNLT1, CD164, SGO1, PDE3B, NR2C1, SERPINA5, MFAP1, RHOBTB3, SNRNP25, RAD17, GNG5, UTP4, CMC2, CCAR2, QRSL1, MAP9, CYB561A3, ANTKMT, AKAP13, DCTN1, TOMM20, MUC1, FAM229B, EGFL8,
SUSD2, MEF2A, GZMB, GHDC, SELENBP1, ZNF181, LMBRD1, POU3F4, DCHS1, GUCA2A, TNNC1, FBXW2, ZNF57, CRKL, CBR4, SEC61G, CAMP, MCU, RAB31, OGG1, PHGDH, CALCRL, ZNF354C, CDAN1, P4HA3,
SQOR, STK16, ADPGK, COMMD5, MICOS13, PPARD, TNNT3, UCK1, ZNF519, LRRN3, ZFAND1, SYNE3, TCF3, RCL1, CRB2, ST13, RCC1, APBB1, SUPT5H, MBNL3, VPS25, BTN3A1, FSTL3, ZNF814, CGN,
WDR70, STK26, ACTR10, CISH, SLC25A35, BEND7, RPL37, PPARG, ARR3, HCFC1, MRPS18A, PITPNM2, SAR1B, ZMYND19, EIF2AK2, TIMM9, ACTC1, GEMIN6, HSPA5, KDM5A, RPL26, ORMDL1, CASTOR1, S100PBP, ITLN1,
STRN3, CXCL16, PLEKHG1, ZBTB16, SLC38A10, JUNB, ELMOD2, NCBP2, SLC7A10, APCDD1, NADK2, SSU72, NDUFV1, PPP3R1, TPRG1, GFRA4, USP40, TMEM243, CCNYL1, SPATA33, RFX5, CLEC2D, LTA4H, ZFAND2B, FCHSD2,
GGCT, ELAPOR1, ANXA5, PAPOLB, TIPRL, NOS2, PSMC3IP, CYP4A11, RASL12, ZNF800, TPM4, WASL, WNK1, OFD1, MTBP, HLA-B, LSM2, FLI1, CDC123, ZNF24, RAVER2, TF, RPL8, SAXO6, COA1,
SFT2D3, ERCC4, VPS35L, RPL4, SMARCD2, C1D, RAB2A, ZNF202, TBC1D12, ANKRD12, EAF2, RAMP3, FBXO8, PRKD1, SH3BP5, UBE2J2, SSBP4, UGT2B17, KEAP1, STRN, ZNF101, RWDD1, SUGP2, CLPTM1L, CPSF4,
C3AR1, DLC1, NANOS1, CCDC50, CXCL17, BTN3A2, LCE3B, VCF1, KLHL41, SLC26A10P, MTMR3, RNF5, MOSPD3, PSMB6, OSBPL1A, SMAD9, TCF25, AKR1C4, HTATIP2, NDC1, EIF3I, ATXN2, MEAK7, TOMM34, PIM3,
TRA2B, CDPF1, MACROD1, CBLB, DHX57, PABIR3, TAX1BP1, MDGA1, AGL, PLEC, FEZ1, TIMM17A, BPTF, ACAD10, SMAGP, MPLKIP, UQCC3, NUDT21, MPP7, DPP9, SHOC2, CLDN19, MAPK1IP1L, TTC38, TNC,
LGI4, C1GALT1, GOLGA2, TGFB2, HSPB6, TOP1, ELF1, EEIG2, EMB, NUDCD2, FAM53B, MOGAT2, C1orf167, TMTC2, CDKN1B, EPS8, ATP2B4, ITGA3, TTC19, SMIM20, ABLIM1, ACSL4, LRCH2, LCE2A, CDK9,
HSP90B1, PDCD1LG2, PUM3, RETNLB, CISD1, BAALC, RHBDD3, EED, CEP85, GCNT1, HELLS, C1RL, PBLD, CMA1, PHF1, ZNF827, CD53, HEPACAM, FERMT2, TRIAP1, TRIM13, LTC4S, ATP6V1F, LINC02693, P4HA1,
GLE1, FUOM, SDCBP2, FANCM, UBAP1, BTBD10, MRPS9, MORF4L1, TMEM256, GPC4, FUT2, ZNF541, CABIN1, IKBKB, SLC8B1, TUT7, TBC1D2B, SPN, CFAP184, DENND5A, COPRS, ANKRD36C, NUDT7, AQP12B, PPP1R11,
SIRT2, MROH9, KBTBD4, GATA1, SLC16A1, PHACTR2, RTTN, MERTK, GRPEL1, LTV1, C4BPA, EXO5, GPR107, POLR3GL, KLKB1, PNPLA2, PHPT1, ATP6V1B2, AKR1A1, S100A8, MRPS16, KAT8, SERPINA1, ZNF548, TLE1,
PLK4, ZNF823, IMMT, ERP29, NDUFB1, LRRC25, SMIM8, MYO5C, CHD4, GYG2, NRGN, ELOF1, TCP11L1, HRH3, PIGT, BFAR, DZIP3, MRPL10, HSCB, RPP25, MEX3D, STRA13, INVS, AGPAT1, PEX14,
MCF2L, VILL, RPLP1, ZSCAN12, BLOC1S3, DTX2, AP1B1, TRIM11, TMEM41A, EFCAB14, RPS15, ANGPTL4, VSIR, PLPP5, AMBRA1, NR2F1, NFATC3, URM1, MAP2K1, MYH1, ZNF221, GATD1, WDR3, ZMYND11, ANGEL1,
ZAP70, E4F1, RELT, NACC2, MIEF1, AASDHPPT, REC8, YPEL3, UGP2, PSMB3, ATP9B, TNFRSF14, C5orf24, CS, ZNF623, DHTKD1, SCG5, RNF187, ATP10D, EGR1, PORCN, CDX1, TXN2, PTGR2, PLEKHG3,
CAMK2G, TWNK, PEBP1, ZNF493, HCCS, CSTB, ARL6, ZC2HC1A, RND3, SREK1, FTSJ1, DGKA, BEX4, ITSN2, CETN3, MRPL32, CENPV, MOCS2, PNMA6A, KAT2A, ANKRD36, SOX18, RBMXL1, DUS3L, KDELR3,
RBM26, MID1, AP1AR, SHISA5, ATP6V1H, VPS36, KATNIP, PKM, CCDC71, PHF21A, RPS6KA5, GLYR1, CAMK1, OSBPL9, VRK3, TSLIG1, DNAJC28, MORN1, GNB2, FAM180A, HARS1, RHOBTB2, HNRNPDL, EDEM3, TRAPPC10,
SLC14A2, CEP112, DHX32, RPL27, LILRB3, TRIM68, TOR1B, HMCN2, WASF2, ITSN1, ARG2, ZBTB35, TRIM37, VPS26B, AKT2, SLC25A14, ZNF444, BMP4, ST8SIA1, TTC12, ZNF860, PRKX, SMARCB1, TEK, FIGN,
VOPP1, CEP55, IFNGR2, TMEM126B, NUP153, CRIPT, CWF19L1, PLEK, UBE2D1, CCSER1, ZNF394, TMEM87B, KCNAB2, GCNA, CNOT10, TMEM64, ISCU, PIP4P1, NPY5R, CFAP36, C5orf15, EIF1B, VPS51, TFE3, TBC1D4,
LPCAT4, SSC5D, ECRG4, TSPAN17, ODF2L, SCD, SEC22A, FER, AVL9, ALCAM, GMDS, RIPOR1, ANTXR2, USB1, RBM18, RFNG, GBP2, STK39, HAUS1, NMD3, PLP2, ASCC1, C5orf63, B4DUG6, HDAC4,
CREB3L1, MBD5, TMEM116, AACS, PLEKHM3, RTBDN, CDC14A, PDE3A, NTMT1, ACAA1, SENP8, ZNF585B, DIP2B, C2orf15, ITGAM, PDAP1, SKI, H2BC26, NUCKS1, PWP1, NADSYN1, TRMT11, NIPSNAP3A, PXDN, NMI,
CDKN2AIP, CPAP, PYCARD, RSRC2, KDM3B, MARCHF1, NDUFV3, WDR82, MRPL37, COMMD4, LMAN2, RUNX3, RABGAP1, GOPC, AQP8, USP5, MSH6, CAMLG, BNIP1, RARRES1, MIF4GD, PTGIR, PTPRQ, CASP7, LSMEM1,
LUC7L3, SRRM1, PIGH, POM121C, SAR1A, GPATCH11, LACTB2, FOXP2, UEVLD, AP2A1, PPM1J, H0Y5Z1, SNRPF, ALG13, PEG3, SUSD6, GINS4, DGCR2, EBF1, IL27RA, TMEM150A, HSD17B10, RGS10, TMEM260, ZNF213,
RBMS3, CHLSN, SIAH1, VPS54, NT5C3A, ELAPOR2, ZNF502, PRPF6, GNG11, ACVR1, TFCP2, NBN, ZNF155, ZKSCAN4, TARBP2, H2BC15, DPH7, PCDHB10, IMPA2, NINJ1, TAF8, COPS6, ZNRF2, ZNF563, ARMC7,
EIF1AY, NOXO1, FGFR1OP2, UBE2A, FAM20B, VAV1, ARMCX4, ABT1, SLITRK4, PPARGC1A, NUP85, CSF3, TUBB6, PITRM1, CHST15, DECR1, SEC23IP, CAP1, DST, TMTC1, INCENP, PARP16, CREBBP, C1S, FOS,
GABARAPL3, RGS18, NHERF2, MMP17, RPL36AL, GNG7, RRAS2, NKG7, MSMP, ARID5B, RNFT2, RPL7, PSIP1, TCF4, LSM14B, BCL2, CEP78, MOB3A, ACE, MAPK3, NMNAT1, NEK9, PLA2G7, PDCD6IP, AKR1C1,
ESCO1, HCK, PYM1, PPP2R3C, DBI, BACE1, CCNA2, PPA1, CTDP1, RPL18A, FAM89B, TFPI2, KIAA0319L, KRT15, ZNF805, SUV39H2, ME1, LARS2, IL1RN, BCL6B, ASAP2, ALDH1B1, ARHGAP1, KIAA0513, ACRBP,
PPP1R12A, TPP2, ZNF264, CPA3, C19orf53, INPP4B, RAB10, CALU, CAMSAP3, MESD, ARID3A, PHLDB1, PPP1R3E, ASPM, RNF168, MRM3, ACAA2, DLST, PDK2, BPNT2, TUBB3, ST6GALNAC2, SNX13, SNX18, GGH,
TSNARE1, R3HCC1, SCAND1, GADD45G, CNTLN, NUS1, SELL, EFCAB6, ACAD11, NSUN4, B3GALT6, DPH3, EHBP1, ITGAX, KLF5, SLC35A1, NDUFAB1, TSR1, THAP6, MPV17L2, TM4SF18, SGMS2, ULBP3, PRB4, ASMTL,
WDTC1, FZD7, ACTR3C, MICAL1, ZYG11B, FLG, MACROH2A2, MMS19, DIDO1, HMG20A, CFD, NUPR1, FUNDC2, THAP4, CCDC107, SNU13, RPF2, UBE2L6, AP4M1, SLC27A4, CRIP2, PMP22, WDR33, C1QBP, ALDOC,
TNFRSF1B, VCAN, BCAM, SPIN2B, PAK4, ERAP1, RPL18, TFEB, TNFAIP6, RCN2, ROBO3, RBM5, KCNQ2, COA5, YPEL5, NDUFAF2, CARM1, TENT2, SNRNP40, TMTC3, CDYL, WFS1, KLHL11, COX14, ITGB3,
SOX1, RARA, TCF12, HOMER3, PACS2, R3HDM4, ZSCAN9, SOCS3, RAB5B, ADCY3, BCORL1, ST3GAL6, VBP1, MRPL39, PDE6D, NLRP3, ABCA6, IL15RA, TGFB1I1, ZBTB7C, GFRA1, PEX2, LCAT, STAMBP, AMER1,
MTOR, NUP42, GNL3L, DVL2, JDP2, PARK7, GNAQ, NDNF, SMIM10, SNX5, TOP2B, KDM4B, MARCHF5, CARD19, SIRAL1, MAGI1, TMEM208, PELP1, C14orf93, STAT5A, PARP10, SECISBP2, STK10, FUT1, PXK,
ZNF8, SNN, ATXN3, PGM2L1, TRAM1, ANKRD54, TSPAN2, IFT81, LOC100996643, LTF, ASPHD1, PDE4A, SEC13, SPG11, GUSB, RNASEK, ELP1, CXXC5, HNRNPR, GIN1, TXNL4B, ZNF696, LMO4, HEMK2, PHF6,
RMDN1, BAMBI, ARRDC3, HEXA, PPP4R3B, PCBD2, CAPN6, ANKRD13C-DT, NUCLEOLIN, ARL5B, FRY, EPHA4, FPR1, MYB, ABHD17B, MIDEAS, MAP1LC3B, RDX, HOMER2, UBQLN2, EPB42, EIF4H, ZNF639, AHNAK, SYNJ1

Gene list: Adipose_tissue
